Organism: Homo sapiens
Source: Enrichr library Rummagene transcription factors
Set type: gene sets mined from supplementary tables of open-access papers
Resource: https://rummagene.com/

Genes (50):
PECR, CD7, RAP1GAP, NCOA7, EXT2, MKRN4P, IFNGR1, NET1, WWC1, ABCC8, NASP, SSB, SLC4A11, CASP1, DBF4, UROS, PDGFA, A4GALT, CXCL2, XPOT, IQGAP2, ITGB3, CXCL3, PSMA4, GRAMD1A,
TOR1AIP2, ITPA, KLF15, SCRN1, NR4A3, MEFV, PRSS23, BRCA1, AEBP1, RRAD, CTNNA1, PIK3CA, GPD1, PLSCR1, IMPA2, CLTC, ENO3, TIMP3, MKRN1, BCKDHB, NDUFS6, GCNT3, CXCL1, CTSZ, TMEM97

Gene set: PMC6042247-NIHMS966841-supplement-Sup Table 2.xlsx-Gene Sets-MYT1 MYT1
Study: PMC6042247
